Organism: Homo sapiens
Source: Harmonizome dataset DisGeNET Gene-Disease Associations
Set type: disease
Association: gene-disease associations curated from genetic association studies
Measurement: genetic association by data aggregation from genome-wide association and other genetic association studies

Genes (377):
RAPGEF5, ATP5PF, HADHB, VEGFA, CXCL12, CD34, SDHA, S100A1, GDF15, SMUG1, TNFSF11, CKB, SIRT1, LDLR, GPR37L1, AKAP1, UCN, XDH, NPY2R, GLRX5, CMYA5, RRM2B, SPEG, PRKCB, NPY,
KL, PDE2A, NFATC4, ADRA1A, CD36, COQ7, XRCC3, SHBG, KITLG, NQO1, PPARG, RHOA, GHSR, GAA, IL2, ALB, PDE1A, COL4A3, HSD3B1, GNB3, HTR4, ADK, EGFR, MYL2, ABCB7,
CDKN1B, ANGPT2, TAS2R13, ROCK1, PTEN, EDN1, DECR1, C1QBP, TPM1, MT-CO2, ADRB3, FHL1, SELENBP1, CROT, CCN2, PPARA, PTK2, NSF, AHSG, AVP, VPS51, FZD2, CSF3, LEPR, MMP2,
COQ9, AGTRAP, AHR, RNLS, NR3C2, PON1, CACNA1D, WDR35, ADAM17, TLR4, HTR2A, MT-ND5, ACAT1, PPP3R1, CCL2, BMP4, MTHFR, MTOR, GPR42, MAP3K11, ACE2, MMP14, NCAM1, SLC5A2, LPL,
DNM2, BMP10, FABP4, NUCLEOLIN, CPT2, TNFAIP3, PPP3CA, S100B, GJA1, CDH15, TTR, IL18RAP, KCNB1, NPPA, BRS3, FSD1, COL1A1, IL18, IL4, GJA5, CD40, IGF2, KNG1, JPH2, TIMP1,
LEP, NOS3, PRKAG2, ABCA1, MYL3, KCNJ5, LAMP2, MYOZ2, LMNA, PLN, PDE3A, TNFRSF11A, SDHB, GAL, OR10A4, EPO, ACE, SLC2A4, ENPP1, HBEGF, LCN2, CST3, ATP5F1A, GNAQ, H2AX,
TIMP4, MAPK8, PBRM1, THRB, MYL9, RELA, RAC1, ATP6AP2, B3GAT3, NEBL, TNNT2, COL1A2, MMP9, SDHD, ADM, AGTR1, LPAR2, ADRB2, VCAM1, F9, POMT1, HSPB8, ANXA5, GAB1, NF1,
EZH2, MYH7, CSRP3, FKRP, TGM2, SLC25A46, DUSP1, VCP, IL6ST, TLR2, GYS1, MAPK3, PRKCZ, SSTR4, DBP, APRT, NEXN, CCDC28B, SLC8A1, GLA, MYC, CYBA, CXCR4, BDKRB1, CXCR6,
SDHAF1, TRIB3, TWNK, PPARD, MT-CO3, ADCY6, SMAD3, FGFR1, MT-ND1, MOK, PPARGC1A, TNFRSF11B, IL10, TTN, APOB, BDKRB2, GH1, SLC2A1, ATP5F1D, ORM1, BDNF, PPIA, RPS6KB1, THBS1, ERAP1,
NONO, SOX9, TNF, TIMP2, CCHCR1, HSD3B2, HSD11B1, APLNR, KCNK2, AKT1, RAPGEF4, IGF1R, MT-CO1, FBN2, MT-ND6, SMC3, SMARCA4, SERPINA5, TGFB1, FOXO3, SLC25A24, POLG, ECE1, ARL2BP, BBS1,
MT-CYB, DDAH1, BIN1, RYR1, MET, HLA-C, IL6, ADRA2B, ADRB1, SYNM, SERPINE1, AGER, DPP4, FN1, DTNA, TRPM4, FXN, AGTR2, IGF1, MYBPC2, MFAP1, SLC26A4, CYP11B2, CMA1, CHST3,
ESR1, LGALS3, TRPV2, IMMT, PON2, ADIPOQ, OLR1, HIF1A, MAP2K1, AGT, HRH1, TNC, PDE5A, APOL1, CRHR2, PRKCD, FGFR4, ATM, CAT, PTGS2, FGF23, SLC6A4, KLF15, PARP1, MYBPC3,
DMP1, SPP1, ITGA11, DHDH, CYBB, ACKR3, NPR1, DMD, RAF1, FNIP1, PRL, PLA2G2A, CTF1, CAMTA2, LRPPRC, ADD1, MYH6, SMARCD3, SLC25A4, NRG1, CKMT1B, MTPN, VDR, ENO1, CACNA1G,
REN, PTN, HCN4, WDHD1, BAK1, POSTN, HTR2B, APLN, PECAM1, BSND, AIP, UCP3, RIT1, TXNRD3, HRAS, CKM, TNNI3, HCN2, HADHA, COL3A1, COL11A2, SLC27A6, CRP, SLC33A1, LIFR,
MAT2B, DPYD, EPG5, STK11, VPS11, ZMPSTE24, ROCK2, GRK2, EDNRA, THRA, PTK2B, NPPB, HEXIM1, POLG2, CTNNB1, FSD1L, MLC1, KDM3A, ACADM, AR, SLC9A1, CAV1, ACTA1, HSD11B2, PTH,
PRKCA, NOX4

Gene list: Left Ventricular Hypertrophy
Link: https://www.disgenet.org/browser/0/1/0/C0149721
